Organism: Rattus norvegicus
Source: miEAA, GO Annotations indirect mature

microRNAs (1):
- rno-miR-378a-3p

microRNA set: modification-dependent protein catabolic process (GO:0019941)
